Organism: Mus musculus
Source: Enrichr library MGI Mammalian Phenotype Level 4 2024
Set type: genes associated with a phenotype
Resource: http://www.informatics.jax.org/

Genes (66):
- Dapp1 (dual adaptor for phosphotyrosine and 3-phosphoinositides 1)
- Nfkb2 (nuclear factor of kappa light polypeptide gene enhancer in B cells 2, p49/p100)
- Nedd4 (neural precursor cell expressed, developmentally down-regulated 4)
- Dusp22 (dual specificity phosphatase 22)
- Mybl1 (Myb proto-oncogene like 1)
- Ung (uracil DNA glycosylase)
- Il21r (interleukin 21 receptor)
- Ikzf3 (IKAROS family zinc finger 3)
- Cyld (CYLD lysine 63 deubiquitinase)
- Il2rg (interleukin 2 receptor, gamma chain)
- Rif1 (replication timing regulatory factor 1)
- Tnf (tumor necrosis factor)
- Nfatc1 (nuclear factor of activated T cells, cytoplasmic, calcineurin dependent 1)
- Pik3cd (phosphatidylinositol-4,5-bisphosphate 3-kinase catalytic subunit delta)
- Cd83 (CD83 antigen)
- Ifngr1 (interferon gamma receptor 1)
- Tirap (toll-interleukin 1 receptor (TIR) domain-containing adaptor protein)
- Pou2af1 (POU domain, class 2, associating factor 1)
- Fcer1g (Fc receptor, IgE, high affinity I, gamma polypeptide)
- Aicda (activation-induced cytidine deaminase)
- Fli1 (Fli1 proto-oncogene, ETS transcription factor)
- Hoxc4 (homeobox C4)
- Lig4 (ligase IV, DNA, ATP-dependent)
- Cd22 (CD22 antigen)
- Cd40lg (CD40 ligand)
- Sh3bp2 (SH3-domain binding protein 2)
- Atm (ataxia telangiectasia mutated)
- Ptgs2 (prostaglandin-endoperoxide synthase 2)
- Prkcb (protein kinase C, beta)
- Bach2 (BTB and CNC homology, basic leucine zipper transcription factor 2)
- Ccr6 (C-C motif chemokine receptor 6)
- Pitx3 (paired-like homeodomain transcription factor 3)
- Ifng (interferon gamma)
- Cd79a (CD79A antigen (immunoglobulin-associated alpha))
- Lta (lymphotoxin A)
- Cd40 (CD40 antigen)
- Map4k3 (mitogen-activated protein kinase kinase kinase kinase 3)
- Mark2 (MAP/microtubule affinity regulating kinase 2)
- Hrh1 (histamine receptor H1)
- Vav2 (vav guanine nucleotide exchange factor 2)
- Ikzf1 (IKAROS family zinc finger 1)
- Stat6 (signal transducer and activator of transcription 6)
- Sppl2a (signal peptide peptidase like 2A)
- Igll1 (immunoglobulin lambda-like polypeptide 1)
- Sh2d1a (SH2 domain containing 1A)
- Rnf8 (ring finger protein 8)
- Btk (Bruton agammaglobulinemia tyrosine kinase)
- Il5ra (interleukin 5 receptor, alpha)
- Nfkb1 (nuclear factor of kappa light polypeptide gene enhancer in B cells 1, p105)
- Dll1 (delta like canonical Notch ligand 1)
- Cd207 (CD207 antigen)
- Blnk (B cell linker)
- Ighm (immunoglobulin heavy constant mu)
- Myd88 (myeloid differentiation primary response gene 88)
- IGHA1
- Cd19 (CD19 antigen)
- Tnfrsf9 (tumor necrosis factor receptor superfamily, member 9)
- Ccr7 (C-C motif chemokine receptor 7)
- Msh2 (mutS homolog 2)
- Vav1 (vav guanine nucleotide exchange factor 1)
- Cr2 (complement receptor 2)
- Rel (Rel proto-oncogene, NFKB subunit)
- Rnf168 (ring finger protein 168)
- Tnfrsf13c (tumor necrosis factor receptor superfamily, member 13c)
- Ly86 (lymphocyte antigen 86)
- Bst1 (bone marrow stromal cell antigen 1)

Gene list: Decreased IgG3 Level MP:0008498
